# gamma-aminobutyric acid:sodium:chloride symporter activity

Organism: Xenopus tropicalis
Source: Gene Ontology annotations
Aspect: molecular function
Evidence codes: IBA biological aspect of ancestor; IEA electronic annotation

Enables the transfer of a solute or solutes from one side of a membrane to the other according to the reaction: gamma-aminobutyric acid(out) + Na+(out) + Cl-(out) = gamma-aminobutyric acid(in) + Na+(in) + Cl(in).

Genes annotated directly (3):
- slc6a12 (solute carrier family 6 (neurotransmitter transporter), member 12): enables, IEA; IBA
- XB5944457: enables, IEA; IBA
- slc6a1 (solute carrier family 6 (neurotransmitter transporter), member 1): enables, IEA

Genes annotated directly: enables, IBA (4):
- slc6a8 (solute carrier family 6 member 8)
- slc6a11 (solute carrier family 6 member 11)
- slc6a8l (solute carrier family 6 (neurotransmitter transporter), member 8 like)
- slc6a6 (solute carrier family 6 member 6)

Identifier: GO:0005332
Synonyms: 4-aminobutanoate:sodium symporter activity; 4-aminobutyrate:sodium symporter activity; betaine/GABA:sodium symporter activity; GABA:sodium symporter activity; gamma-aminobutyric acid:sodium symporter activity
Parent terms: is a amino acid:sodium symporter activity; is a organic acid:sodium symporter activity; is a gamma-aminobutyric acid transmembrane transporter activity; is a secondary active monocarboxylate transmembrane transporter activity; is a sodium:chloride symporter activity
